Organism: Homo sapiens
Source: Probes & Drugs

Targets (14):
- AR (androgen receptor): biochemical pActivity 4.62
- HSP90AA1 (heat shock protein 90 alpha family class A member 1): biochemical pActivity 4.65
- HSP90AB1 (heat shock protein 90 alpha family class B member 1): biochemical pActivity 4.65
- MDFA: biochemical pActivity 4.88
- PRNP (prion protein (Kanno blood group)): inhibitor
- PTPN7 (protein tyrosine phosphatase non-receptor type 7): biochemical pActivity 5.08
- RPSC: inhibitor
- RPSG: inhibitor
- RPSH: inhibitor
- RPSN: inhibitor
- RPSS: inhibitor
- SLC6A2 (solute carrier family 6 member 2): biochemical pActivity 4.59
- SLC6A3 (solute carrier family 6 member 3): biochemical pActivity 4.51
- SNCA (synuclein alpha): biochemical pActivity 5.22

Compound: TETRACYCLINE
